Organism: Homo sapiens
Source: Harmonizome dataset HMDB Metabolites of Enzymes
Set type: metabolite
Association: protein-metabolite associations by manual literature curation
Measurement: association by literature curation

Genes (26):
- CEL (carboxyl ester lipase)
- LIPF (lipase F, gastric type)
- LPL (lipoprotein lipase)
- MOGAT3 (monoacylglycerol O-acyltransferase 3)
- MGLL (monoglyceride lipase)
- LIPG (lipase G, endothelial type)
- PLB1 (phospholipase B1)
- MOGAT2 (monoacylglycerol O-acyltransferase 2)
- DGAT2 (diacylglycerol O-acyltransferase 2)
- DGAT1 (diacylglycerol O-acyltransferase 1)
- PNLIP (pancreatic lipase)
- PNPLA4 (patatin like domain 4, phospholipase and triacylglycerol lipase)
- PLIN4 (perilipin 4)
- PNLIPRP3 (pancreatic lipase related protein 3)
- LIPC (lipase C, hepatic type)
- PNPLA3 (patatin like domain 3, 1-acylglycerol-3-phosphate O-acyltransferase)
- P4HB (prolyl 4-hydroxylase subunit beta)
- GPAT3 (glycerol-3-phosphate acyltransferase 3)
- LIPE (lipase E, hormone sensitive type)
- MTTP (microsomal triglyceride transfer protein)
- PNLIPRP2 (pancreatic lipase related protein 2 (gene/pseudogene))
- CES1 (carboxylesterase 1)
- MOGAT1 (monoacylglycerol O-acyltransferase 1)
- PNPLA2 (patatin like domain 2, triacylglycerol lipase)
- PNLIPRP1 (pancreatic lipase related protein 1)
- APOC2 (apolipoprotein C2)

Gene list: TG(18:1(9Z)/14:0/18:2(9Z,12Z))[iso6]
Link: http://www.hmdb.ca/metabolites/HMDB10449
